# GOBP_GEPHYRIN_CLUSTERING_INVOLVED_IN_POSTSYNAPTIC_DENSITY_ASSEMBLY

Organism: Mus musculus
Source: MSigDB 2026.2.Mm, GO biological process

gephyrin clustering involved in postsynaptic density assembly

Members (6):
- Nlgn2 (neuroligin 2)
- Nrxn1 (neurexin I)
- Nrxn2 (neurexin II)
- Nrxn3 (neurexin III)
- Slitrk3 (SLIT and NTRK-like family, member 3)
- Zdhhc12 (zinc finger, DHHC domain containing 12)

Exact source: GO:0097116
